Organism: Rattus norvegicus
Source: Rat Genome Database disease ontology annotations
Further genes annotated only to more specific terms: 744
Evidence codes: ISO sequence orthology

Genes annotated directly (3):
- Fkbp5 (FKBP prolyl isomerase 5): ISO from CTD PMID:25115650
- Hbb-b1 (hemoglobin, beta adult major chain): ISO PMID:31401007
- Tgfb1 (transforming growth factor, beta 1): ISO from CTD PMID:29483653

Disease: Infant, Newborn, Diseases
Diseases of newborn infants present at birth (congenital) or developing within the first month of birth. It does not include hereditary diseases not manifesting at birth or within the first 30 days of life nor does it include inborn errors of metabolism. Both HEREDITARY DISEASES and METABOLISM, INBORN ERRORS are available as general concepts.
Identifier: DOID:9003548
Synonyms: Neonatal Disease; Neonatal Diseases
Parent terms: is a Congenital, Hereditary, and Neonatal Diseases and Abnormalities
Child terms with annotated genes: umbilical hernia (68); hemolytic disease of the fetus (82); meconium aspiration syndrome (6); asphyxia neonatorum (21); hydrophthalmos (7); neonatal anemia (3); vitamin K deficiency bleeding (1); neonatal diabetes mellitus (17); persistent fetal circulation syndrome (6); congenital toxoplasmosis (1); thanatophoric dysplasia (6); Moebius syndrome (15); benign neonatal seizures (21); Wolman disease (1); cystic fibrosis (111); ichthyosis (77); Rothmund-Thomson syndrome (2); Caffey disease (4); severe combined immunodeficiency (67); Hyperparathyroidism, Neonatal Severe Primary (1); Carnitine Palmitoyltransferase II Deficiency, Lethal Neonatal (1); Neonatal Sepsis (12); Neonatal Hyperbilirubinemia (21); Colic (1); Neonatal Alloimmune Thrombocytopenia (3); Neonatal Pulmonary Hypertension (1); Birth Injuries (1); Premature Infant Diseases (229); Infantile Hypercalcemia (4); Neonatal Hypoglycemia, Simulating Foetopathia Diabetica (44); Meconium Ileus (4); Congenital Hyperinsulinism (8); Neonatal Inflammatory Skin and Bowel Disease (2); congenital nystagmus (43); neonatal abstinence syndrome (6)
